NAC101 (AT5G62380) (part 1 of 4)
Arabidopsis thaliana, AGRIS AtRegNet

DAP-seq targets, PMID 27203113 (9354):
AT1G32390, AT1G48598, FAP1, AT4G32510, AT5G61120, AT2G42560, AT2G18721, AT5G40680, AT1G03670, AT2G29870, AT1G08400, AT3G04590, AT2G26730, AT5G51920, AT4G13965, AT3G17740, AT1G16170, AT5G07740, AT4G30460, AT5G14440, TPP2, SHN1, AT3G17540, AT3G59730, MYB83,
AT5G35923, SYP125, U1A, UNE5, AT1G03230, AT3G02670, AT4G28800, AT3G01240, AT3G51660, AT5G04920, PERK11, AT1G35340, UPS4, AT3G25260, AT4G10820, PUM11, NPQ4, AT4G26550, AT3G59070, AT5G10130, AT5G23840, GLR3.4, RLP7, AT5G66820, SCRL9,
AT5G39520, AT5G18610, BZO1, AT1G51890, DREB2C, AT3G26130, DOX1, LCR15, SIM, GH9C3, AT3G31950, AT2G03565, FAD2, ADR1-L2, PPC3, APT4, AT4G28430, NAC024, AT1G09920, AT1G09400, AT2G04510, AT4G15740, AT1G16740, UBP25, AT5G11290,
MIF3, AT2G14690, AAP4, TMM, AT2G21300, AT1G61260, AT1G54300, AT5G60710, KCS19, AT2G29250, ESP3, AT4G19112, AFP2, AT5G04267, PUCHI, AT3G18950, SRS2, AT2G24860, AT5G38005, AT1G66660, AT3G52800, AT5G09710, AT2G14060, emb2742, AT2G14840,
AT3G43522, CALS5, AT3G13480, U6-29, AT1G06840, AT3G16610, AT5G11070, APO2, KPL, AT1G33440, AT5G15280, ABCG10, AT1G70420, AT4G11400, AT4G08190, AT5G60310, AT3G15480, MUB1, AT2G46940, AT1G55700, PSBY, AT4G28460, AT5G01790, AT3G25430, AT5G20460,
AT1G16705, AT4G02800, AT2G24760, AT1G18490, TPS21, G3Pp1, CHX11, CBSX3, AT5G26130, NMD3, AT5G14940, AT5G02170, AT4G21705, KLCR2, LPAT3, ESE3, AT1G26620, AT2G39170, AT1G75180, AT4G39560, AT3G05770, TZP, AT3G16175, AT1G30590, ROP2,
AT5G28310, IAGLU, UGT87A2, ATCHX1, RPM1, MYB86, AT5G04170, HCF244, ABCB13, SUC5, AT1G30845, ANAC087, AT4G25070, ADL6, MIR857, AT1G56060, AT5G11830, AT5G44950, AT2G34030, AT4G24060, AT1G43886, TCP9, AT3G42820, AT1G50732, AT2G30060,
ACS11, CBL9, RING1, AT1G43630, AT1G30180, CAF1a, S1P, DAYSLEEPER, AT3G30745, AT2G39850, AT5G43535, AT3G54520, CYP702A3, AT4G19633, AT3G48770, AT3G29710, AP4.3A, AT2G06914, MOB1-like, AT5G04310, PMI2, AT1G03660, SUP, AT3G48131, AT5G26100,
CIPK21, NSP2, AT5G37210, NTRB, AT3G54100, ESP1, HVA22A, AT1G28100, AT4G18900, AT3G50030, AT1G15860, AT4G04790, SCI1, MNS3, AT4G00893, AT4G20190, AT3G44757, BXL2, AT1G27710, ZW2, AT5G55040, ATG8H, AT5G37930, AT5G66370, AT5G53670,
VSR6, AT4G28450, AT1G66870, AT2G28690, AT5G07140, AT1G75550, AT3G49800, AT5G38396, AT1G35760, HINT4, AT4G40070, CRH1, AT5G27043, AT3G53040, AT3G15860, AT4G04480, AT2G26695, AT3G29050, AT4G26790, PUB22, AT4G09470, AT1G58602, AT3G52480, AT5G35400, AT3G21330,
MEE8, AGP18, AT1G13200, AT2G27520, AT3G21300, AT5G28190, SOT17, AT2G14880, AT3G30749, RHD6, AT1G17360, AT2G42860, AT5G18260, AT3G29641, SUS3, AT5G47070, PP2-A12, AT1G78110, CRK23, AT4G28890, NAC094, scpl10, MPK16, DAZ2, CYP705A22,
AT5G35935, SCRL23, AT1G62690, AT3G30705, AT2G03130, CID7, XTH3, AT1G30930, AT2G42460, AT5G59050, AT4G04547, MRL7, C/VIF1, AT1G23149, AT3G23270, AT4G17210, AT4G12432, AT3G03410, AT1G62420, AT1G43580, ICME-LIKE2, AT5G62420, AT1G24212, AT4G06658, AT4G10500,
ATL63, MIR159a, AT2G45720, MIR866, ABCG42, NRPD1A, PLDDELTA, AT5G35926, QC, AT5G05820, AT3G26935, AT3G51530, AT5G62576, AT5G44990, AT2G15260, ELF4-L1, AT5G49770, LBD9, AT1G50870, AT1G38430, AT1G23440, PLP8, AT4G13600, ZAT6, MUS81,
AT1G31335, AT4G00300, SAY1, AT2G14190, MBD1, ATL43, PEX3-1, AT3G22720, AT2G01275, AT3G21791, AT2G20380, AT4G10510, AT3G51580, SLAH1, AT1G25480, AT3G24780, AT2G20720, AT1G18390, RING, AT1G74545, AT1G53023, AT5G07215, ECT11, AT3G28170, AT3G50665,
AT1G19540, ASE3, VAMP721, AT2G44130, AT4G10150, AT3G26880, AT4G39240, AT5G17010, NFU5, WRKY67, AT5G17980, SDE3, AT3G63360, NAKR1, G4, AT5G30060, AT-HSFA5, CW7, FRU, AT3G08870, AT5G27945, AT4G00750, AT4G24790, AT5G28824, AT5G20885,
CYSA, AT5G11242, NAC076, HCD1, AT4G03200, AT4G19420, AT3G14172, AT1G77260, EXO70D3, AT5G34858, SVL5, AT5G25310, AT3G24450, AT1G62301, AT3G49070, AT5G44550, AT4G05340, AT1G56040, AT1G63220, ABCG11, AT2G45590, AT5G23710, AT4G33060, GH3.17, AT3G06090,
AT1G73040, AT1G49220, ATAUX2-11, EXO70A2, AT5G23100, AT2G11660, P4H2, ABCG41, AT5G04600, CLE20, AT2G11010, AT5G27560, PAP7, LPA2, AT3G50270, AT4G26380, AT1G12600, SYP112, DGK3, AT5G21280, AT3G59160, IAA19, AT3G28040, AT5G17090, CLE1,
AT3G42837, AT3G20650, AT3G25460, AT3G14760, WRKY58, AT5G65290, TRXF2, AT2G36690, AT1G61180, AT2G24680, AT4G13710, AT3G25570, AT4G37295, AT1G05675, SAG13, AT4G29450, AT3G59170, AT1G33710, AT1G61770, G3Pp4, PYK10, J20, AT2G29010, AT1G10820, IAMT1,
HO3, AT1G42700, XEG113, AT1G05860, AT5G50120, APG9, AHL1, AT5G37476, AT2G24945, AT3G26910, SHY2, AT1G73320, CCL, ZIP5, AT5G05945, YLS5, Hsp81.4, AT1G20320, AT5G53451, AT1G49280, IDL4, AT1G68330, UBP8, AT1G50210, AT1G09176,
LBD7, AT5G46710, MYB11, CML30, AT5G22850, GTE2, AT3G15570, CYP98A3, GER1, AT4G35160, AT5G07810, CPK14, AT4G32330, AT3G16680, HOS3-1, AT4G20420, TBL41, AT5G48060, AT5G10210, AT3G51340, AT3G19800, AT3G13403, AT5G26620, MIR169h, JAG,
AT5G43745, PKS1, AT1G65810, AT1G64050, AT2G26450, AT3G43750, AT3G22961, AT3G02840, AT5G40140, LQY1, AT4G08750, SSL2, AR781, CYP89A2, AT5G55980, AT1G28323, ARABIDILLO-1, ASHH1, AT3G58020, AT5G48740, AT5G15570, AT2G31990, BEE1, AT1G29650, FLS3,
ZF2, AT2G31625, AT5G53260, CLPB3, PnsL1, AT5G15070, CPFTSY, AT2G21080, AT5G28052, VEL1, AT3G45050, AT2G04039, GRF11, EMB2423, AT1G44180, IMPA-8, AT1G27850, AT5G65120, PDV2, AT1G55050, GLP5, AT5G06278, AT5G31702, AT4G14090, AT5G49448,
AT4G17270, UBQ10, cwINV6, TTG2, UBA1A, SNC1, AT5G67340, AT2G48030, AT4G14225, CWINV2, JAZ5, AO4, AGT, NRT2.3, AT1G53930, AT2G40360, AT2G48090, AT2G37910, AT5G66658, AT1G61540, MEE13, AT1G54440, AT2G06950, AT3G49350, AT1G70720,
AT4G29020, AT5G45085, AT4G02480, AT4G10660, AT3G61930, MES17, AT4G20800, AT5G65030, AT1G69630, AT2G16310, CLE11, AT5G51500, AT1G30200, SHH2, TPS4, NCS1, AT3G44810, MEE23, SP1L3, AT1G02990, AT1G56470, AT2G39870, AT4G23510, AT1G70820, AT3G10880,
AT1G28030, AT1G72620, AT3G45730, AT5G19390, AT2G11190, AT5G16920, AT1G75860, AT2G37150, AT2G15760, AT2G01710, AT4G00467, AT5G57730, ARI3, BDG1, SPL9, EIN2, GRP4, MYB13, AT4G21910, AT3G33070, AT2G44020, PHT1;8, AT1G09820, AT2G45161, AT5G14990,
AT5G58110, AT3G45253, AT1G56300, AT5G40830, PMT1, AT1G35270, AT5G57887, AT5G10310, AT5G32619, AT4G40065, SRS7, TPPI, ABCA1, RBCS1A, CLE5, ALPHA-SNAP1, CRK14, WNK9, AT5G27345, AT2G29270, UCNL, AT1G28000, AT3G04470, AT4G34540, AT1G27050,
AT1G36110, AT3G19470, LpxD1, RECA3, AT5G32136, ChlAKR, AT3G28570, AT2G35420, AT1G22860, AT1G57850, AT3G22710, AT4G24015, AT4G03175, AT2G05200, AT5G35800, PER64, AT2G10802, SYP52, AT4G25930, AT1G53010, AT4G13262, AT3G04830, AT1G72780, AT4G27720, AT3G42390,
AT3G24260, AT3G20460, AT1G33320, AT2G01920, AT1G67325, AT4G19670, LOX5, AT5G05330, AT5G52901, AT4G33830, AT1G22080, BGAL14, AT3G29330, AT5G37590, AT1G78500, PDLP7, UMAMIT35, AT2G39790, AT2G12646, AT3G49200, AT3G48120, AT5G60160, ATCSLA09, AT2G25430, AT5G65180,
AT2G16018, AT5G28892, PGL5, AT3G57790, AT5G48205, HB25, AT2G12040, CYP71B10, AT2G20080, BPS1, AT1G66540, GLDP2, CPB, MRH1, AT1G77660, AT1G22065, HON4, AT2G05760, AT1G49350, AT5G22540, SCL14, CTL2, PAP1, AT2G40120, AT1G29160,
AT5G50290, AT3G58400, PAP8, AT5G54661, WR3, AT1G76994, CRK36, SNZ, AT2G37370, AT1G44130, AT1G78230, AT1G56612, AT3G43870, AT5G46130, RHA3B, CYS1, AT5G61950, AT1G32250, TCL2, RALFL24, AGT3, AT5G18407, RRP41, GLP9, AT3G56580,
AT1G80745, RLP19, MIR834, AT1G16770, AT1G53705, AT1G12960, PAO5, NF-YC7, SK21, AT5G54240, AT3G10460, RXF12, AT5G40382, CKX7, AT3G63510, AT4G24170, AT5G12940, AT3G28918, DMS11, AT5G38940, ELF8, AT5G13230, AT3G46470, ATMYC1, AT5G63085,
TGG3, AT2G38695, CSI1, EMB2765, AT1G31870, AT2G17785, AT3G14970, AT5G03668, AT1G72460, AT1G76530, AT3G42835, NAT7, UMAMIT21, ACLA-1, ARPC3, AT5G42560, KNAT7, AT2G33350, AT1G17850, RTFL1, AT1G60900, AT1G29090, AT3G59455, AT2G34270, AT2G04850,
FD, AT2G05960, SBPASE, PMAT1, AT5G45990, AT1G72430, AT5G19640, AT3G07890, AT3G28980, SEP4, AT4G03620, AT4G39840, RALFL16, FUT4, AT3G02750, ATRX, AT4G02420, PUP3, AT4G10430, IQD3, AMT2, AT3G51410, SCPL45, AT5G36230, JP630,
AT2G03110, AT4G28790, AT2G20724, AT2G31460, TBL9, AT4G13840, AT2G17960, AT1G35420, AT4G15610, DDF1, AT3G13965, GHS1, CIPK16, AT2G24791, CEF, RALFL28, LOG8, AT1G49100, BGAL15, AT3G58877, AT1G35320, AT2G03505, AT2G30380, ORP4A, AT3G32043,
AT5G47225, BRG1, AT5G43211, AT5G04680, AT2G15270, AT1G68700, KT1, AT1G77960, AT1G65342, AT3G42290, ORC4, AT1G48450, AT2G03610, ETC2, U49.1, AT1G30190, cdc2cAt, AT1G01730, AT4G31680, IAA9, AT1G66110, CDG1, AT4G18090, AT1G41880, CER2,
AT5G18780, AT3G44630, LHT7, B120, AT5G02210, URH1, CRK7, emb1417, AT1G19320, AT1G11850, PnsB5, AT5G20870, AT4G35240, emb2410, TPR13, AT1G73750, BARS1, AT1G77580, UGE1, AT3G50835, WRKY57, AT5G49170, AT2G41790, HAK5, AT2G44500,
AT2G05120, AT5G38383, AT4G17660, PLDALPHA3, AT1G28700, AT2G40711, AT5G15750, TIL1, AT4G21780, AT5G10160, AT1G02710, AT1G15450, AT5G11000, AT2G03550, AT1G66990, AT4G31180, AT4G23340, AT3G28915, AT3G32905, AT1G34490, ROPGEF10, AT1G67950, AT3G43510, PRN, TET13,
AT3G63233, AT1G80580, AT3G04960, AT1G03010, AT2G18465, AT4G35110, AT2G44120, AT3G04660, AT1G50020, LBD11, AT1G59740, AT3G60340, AT2G44770, AT3G21130, PUM21, AT3G53960, AT5G55950, scpl33, AT5G12300, PAB1, AT4G38950, AT4G16190, MIOX2, AT3G04715, AT5G05025,
AT1G36220, AT3G55710, AT2G45040, AT3G53330, AT4G15040, LARP6a, SHV2, bZIP43, AT3G20690, AT2G03010, AT3G55190, UBC29, CERK1, AT1G66920, SGR9, AT3G46760, PEX19-2, AT1G08790, CYP71B23, AT1G26911, AT1G73490, AT3G19595, NUDT11, MAP65-8, ATMAP65-6,
AT4G29620, AT1G03400, Nek7, AT1G56710, CYP71B3, NCED2, AT1G28090, AT5G60680, AT4G20100, AT1G24430, AT1G19040, HB-12, CDF2, AT4G18905, VATG3, ChiC, AT2G46170, AT3G28193, TBL26, AT3G42190, AT3G07195, AT3G25510, AT3G46384, AT1G79190, AT5G45120,
AT3G48450, AT3G62840, RALF1, AT5G56460, CYP89A6, AT4G06498, CYP94B2, CYP705A3, AT1G23460, BGAL10, AT5G49280, BAM1, TAS3, BT1, MES1, AT2G38390, AT1G73760, AT5G24580, AT4G34480, AT4G16640, AT4G03420, AT3G43970, ERF71, MIR447b, AT4G14650,
AT3G59840, AT1G62870, AT5G22310, AT2G24240, GT13, BSK2, BLOS1, AT3G52260, UXS6, TIP5;1, AT1G30320, WRKY23, AT2G27060, SDR3, AT5G37410, AT1G77770, NAC2, AT5G66740, PDC3, AT4G33070, AT3G10820, AT2G06080, AT5G58412, AT1G18470, AT1G70430,
AT2G47150, AT3G17365, FUS12, EXO70A3, AT1G52140, AT1G05320, AT2G14200, AT5G18160, AT1G43000, AT2G29820, AT5G02920, AT4G11393, MDP40, AT4G12334, AT1G43010, AT4G34220, AT5G57770, AT1G16225, AT1G01660, CLV1, AT1G24388, AT1G23050, TRM34, AT3G45930, ATRER1A,
GPAT6, GLU2, AT3G01060, TIM17-1, WAVE2, AT1G23150, AT5G64640, AT1G13640, HIPP20, AT3G50640, AT2G20298, AGP3, APT5, WES1, AT3G45540, LTI78, AT2G11640, PEN1, AT4G14480, AT5G46510, AT3G51150, ACS7, AT2G13850, AT5G60010, AT3G48650,
AT1G33950, AT2G17630, AT1G23724, AT2G20690, AT2G05160, ACC2, HCF106, MAF3, RGL2, UAH, LCR49, HVA22B, AT3G23171, AGL95, AT2G22335, AT5G39861, AT4G06570, AT3G25590, AT1G52560, AT4G15970, AT5G28696, AT4G05370, AT4G09455, HSP70, AT5G18140,
AT3G57958, AT1G35830, IAA2, AT5G48360, AT1G38440, KCS1, MAMI, AT2G17170, AT5G24180, AT5G05790, AT5G60080, PREP2, AT2G33620, AT2G38150, GLIP7, PSB28, SOB3, AT4G29030, AT5G08250, AT1G61200, AT3G50560, AT4G33890, AT2G40990, BGAL11, BZIP24,
AT1G76810, AT5G47000, AT4G31630, AT1G72720, EICBP.B, AT4G06548, AT2G30115, AT5G47590, AT3G43950, AT2G20410, AT1G01453, AT2G05310, AT3G28560, AT3G54800, emb1381, AT2G43700, XW6, AT2G16460, IQD25, AT3G28295, AT4G20810, RCI2A, AT4G09440, AT2G48060, BAM5,
AT1G61550, AT4G26130, AT2G48080, AT5G66053, EMB2758, ATAN11, AT1G34030, AT1G61610, AT1G33290, HEXO3, AT5G35510, AT3G45750, AT5G53700, AT1G27000, BOR4, AT4G08351, AT1G50970, AT1G03610, ATATH8, AGD13, AT1G61440, TAF11b, AT2G27710, AT1G76965, EIF3E,
ICK1, AT3G11680, AT3G28270, ORC5, AT1G01390, AUD1, AT3G26490, AT3G03776, AT1G60890, AT3G48060, AT5G10590, AT2G06490, UGT72E1, AT5G23170, AT1G14048, NAC049, AT3G49330, AT5G35353, AT3G19920, AT4G23720, MSRB5, GATA2, LHY, KLCR3, UBC5,
PIMT1, AT2G25310, AT5G48940, AT2G13310, AT3G28580, AT1G04670, HMGB5, TRX5, AT3G19530, BGLU3, AT1G28610, AT1G70250, AT2G31860, THA1, AT3G31365, AT5G54560, NET1C, AT3G48760, AT4G16410, ATL5, AT3G29782, AT3G60565, WRKY10, ABCB11, TBL33,
AT5G59650, SUVH1, CSLB03, AT5G39960, JRG21, AT5G40410, SWEET10, AT1G13540, IQD5, CYP96A1, COBL10, P4H13, AT3G54400, AT5G39863, AT5G53410, IP5PII, HMG1, AT3G50390, AT1G55440, ATSTE14B, AT5G53960, AT1G52820, AT1G25550, PLC1, AT3G21660,
AME3, AT5G22960, RIE1, AT4G06644, TH8, CHX15, AT2G24420, WRKY40, ABCB18, AGL89, FANCM, AT3G44765, LCR76, AT5G43755, AT3G25960, AT4G24320, TRM12, AT5G36990, LAZ1, CRL, PSAH-1, BBD1, CYP86C1, AT5G39990, CYP96A10,
AT5G50760, AT1G55430, AT5G35932, AT5G38100, UGT73C2, AT2G29780, AT2G39360, AT1G12170, EIN4, AT1G68810, AT5G35050, CB5-E, AT1G21975, AT3G46840, AT3G08490, AT3G06035, AT3G56220, NAP, AT5G32975, BRCC36B, AT5G49665, AT3G29635, AT1G61060, AT2G14370, TPI,
AT1G60010, bZIP75, SNL6, AT2G45300, AT2G26240, AT5G16280, AT2G17210, AT3G09160, AT5G19630, AT5G33285, AT2G32415, AT1G26916, AT1G25260, EULS3, AT3G59480, AT4G16870, AT1G04457, AT2G05060, EGY1, AT5G21020, AT1G66800, AT3G48950, AT4G23900, CR88, LTI65,
AT5G15940, FAR6, AT2G31700, ECA2, AT5G38500, MTO2, AT4G35680, AT1G69990, TPR12, OPT6, CYCH;1, AT2G44780, AT3G49310, AT3G44450, NPC4, SEC15A, AT1G26200, AT4G32350, AT5G58784, EMB2754, AT5G34865, AT5G63410, AT5G26760, AT3G20980, NET1B,
AT5G01110, AT1G17010, AT3G44940, MYB74, BGLU7, AT2G17010, MPK9, UNE14, AT3G20610, AT1G05960, AT1G28650, AT1G29715, LUP1, AT5G61750, BLT, AT1G44080, AT3G42920, UF3GT, AT2G18570, AT5G52980, AT1G63206, AT1G20790, SRF5, TET6, AT4G04750,
AT1G06645, AT1G11860, HSFA9, LCR16, AT1G53030, MAN7, AT3G05602, FRO8, AT2G35260, UGT71B5, AT1G63630, AT5G58390, AT3G45630, AT5G42591, RHL41, PWD, BG3, SARD1, EDA24, ARFA1D, AT5G09280, AT4G30490, NADP-ME4, AT4G19006, AT3G42180,
AZG2, AT2G05420, AT3G60580, AT5G01140, AT3G45965, UXS3, STS, BOP1, AT1G28680, AT1G23390, AT1G70200, AT5G43000, HA4, ARI13, AT3G42230, ATCES1, AT1G01300, TT12, CDEF1, AT4G26770, IBR1, STP2, ACT12, AT1G72590, CAX1,
MIR426, CYP71B24, AT1G70960, AT3G20220, AT2G14535, MLO13, ROD1, BBX21, AT3G29340, AT5G49850, AT1G74448, AT2G24650, AT3G27680, AT3G29385, RPS10B, AT1G62480, AT1G34530, AT3G19460, AT3G46260, AT5G13140, AGL105, AT5G60520, AT2G23110, AT3G57450, CYP96A4,
NIMIN1, AT2G34020, AT5G26740, AT5G26692, PUP14, APG5, AT1G13930, COR27, AT2G20465, AT2G33850, SAUR19, AT1G80831, AT5G67430, AT3G45190, AT2G12160, AT1G19390, AT1G29320, AT4G31960, AT3G43144, AT4G28930, APX3, AT1G08160, AT5G05890, AT4G01810, OTP82,
AT2G43930, AT1G06930, ULI3, CSY1, ATG6, AT5G19570, IAA10, Tudor2, AT5G39450, AT3G42260, ARI12, AT5G43950, BUD2, AT3G13594, BAG2, PTL, AT1G61360, RR18, AT3G59710, CYP705A24, AT3G18350, AT3G51190, AT1G42924, AT1G60700, AT2G42960,
AT4G13580, AT1G26410, GulLO3, AT2G14700, RLP11, PRK5, AT5G55550, AT5G50100, RLP9, AT1G33030, ADF6, AT2G32820, AT5G43420, AT3G44755, AT3G01890, AT1G07500, AT3G19002, AT5G03610, ACL5, MYB115, FUT10, NATA1, CRF3, AT2G37980, AT2G43230,
emb2076, AT1G32930, AT1G75600, NDF5, AT3G26820, ACLA-2, AT2G22890, AT3G42550, AT1G12230, AT4G27340, AT1G11990, ARL2, RPL16B, AT2G34224, AT1G14260, AMY2, AT3G42770, AT4G15820, AT1G15280, AT1G45100, AT3G27110, BIG, RLP5, AT1G79120, STP14,
AT2G27395, SPA3, CYP714A2, AT2G33780, STRS1, AT4G27300, AT4G26055, AT1G11608, AT3G11415, AT2G16586, AT3G14380, AT2G19100, AT4G28300, AT4G24175, AT1G42240, AT5G25050, SPDS3, AT1G74940, AT1G61150, rps15ae, NAC053, AT5G66270, AT4G12230, AT1G35330, AT3G25850,
CYP96A15, AT1G15560, PYD4, AT4G06479, AT4G11690, AT1G23037, AT1G13755, CRT1b, AT1G58230, AT4G22980, AT5G29029, AT5G51310, AAE15, AGC1.7, AT4G30410, AT3G15970, AT4G37080, AT1G58390, AT1G72500, NAC083, AT5G19700, RBCS1B, AT3G01830, AT5G25360, RPL34,
AT3G09550, AT1G08890, AT5G65990, AT1G42980, VEL2, AT1G54280, AT3G44380, AT2G30505, B160, AT5G37490, TMAC2, AT1G36933, AT4G03873, AT1G35370, AT4G12640, AT2G10256, AT3G07620, AT1G60340, GSNAP, UCH1, AT3G18840, PHYLLO, AT2G43945, HS1, AT3G62850,
RLP31, IDD14, AT5G27860, CYP702A1, AT5G24070, AT1G80620, AT5G67550, AT5G14700, IQD18, AT5G40180, AT2G27980, AT1G36580, AT4G04420, ACS4, AT2G30766, RPN1B, AT5G10110, GRF5, AT5G63087, PATL1, AT5G27950, AT5G38490, AT5G18340, BEH1, AT3G12190,
AT3G48523, AT1G55210, MEI1, AT5G42430, AT3G11070, FTSH6, CYCB2;1, AT5G04980, HB23, CTEXP, AT5G53050, AT3G05640, AT4G19370, AT1G11930, AT4G37250, RPI2, CYCP1;1, AT1G03520, AT1G75200, GA20OX4, AT1G31983, OZF1, AT5G57410, NRPB3, CRR28,
GSTU25, ABCC4, AT3G04150, CYP81D4, AT5G02385, LEC2, RBE, AT5G14011, AT3G22700, AT1G69760, PUM14, AT1G32470, GLE1, ENODL9, AT5G55870, AT5G43020, AT1G63530, AT5G17730, AT4G20860, AT4G09965, MCA2, AT3G46870, AT3G32383, AT2G30310, AT4G12065,
AT1G67635, SP1L5, EMB3113, AT5G19540, AT3G26540, WIP3, AT4G01380, AT5G49860, AT4G21420, AT4G36520, SDG21, AT5G67640, UPL4, AT2G38500, AT4G15390, AT3G27550, AT4G11300, AT1G29490, AT3G46540, AT4G36580, RPS5B, AT4G09540, AT3G02120, HAC12, AT4G04120,
AT5G52450, AT4G31810, AT1G22480, AT5G64090, AT3G29772, AT2G12461, AT1G65130, AT2G13700, ATOEP16-2, ACR3, ADF9, AT5G53800, AT1G63340, AT5G41840, AT2G07020, PSD3, AT1G71360, ERD7, NRAMP6, SCE1, AT2G38820, YUC2, AT3G42890, AT2G06541, AT2G28580,
AT1G33475, AT1G74680, chx28, AT3G56050, AT5G28937, AT3G50610, PnsL2, HAM2, DCP1, AT5G16960, AT5G55893, OBP4, CAX5, AUX1, VSR7, ERL1, AT3G19240, AT3G27770, WAG1, AT2G44735, AT1G26790, AT2G40400, AT2G24110, AT2G05330, AT2G46550,
OFP2, AT5G61710, AT1G16860, LNG1, AT3G44610, AT1G44414, AT4G05632, XND1, CRK13, AT5G36190, AT2G16800, AT1G66930, AT4G21366, AT3G10430, TPPH, CYP71B21, TON1A, AT4G04393, PYR1, MIR416, AT5G11090, AT2G02770, AT5G13070, CYP71A12, AT4G20040,
AT2G14830, AT1G44020, AT2G42550, AT5G38620, VCL1, AT5G49301, AT1G77730, AT5G48657, AT3G02100, PIP1B, PMZ, AT2G28280, AT5G61290, HBI1, AT1G16650, PAHX, MAPKKK15, AT3G45390, AT1G30050, AT5G18090, AT4G17580, AT1G27260, AT1G77500, AT1G78400, AT4G32440,
AT4G14250, AT4G04170, AT3G05950, AT2G34530, AT5G06330, AT5G57710, AT3G33005, AT3G63480, AT4G33945, bZIP4, AT5G04390, AT5G02460, MMZ2, PERK14, AT1G54980, sks14, AT2G42990, TTL4, AT1G73850, AT2G42510, AT5G37550, AT1G70518, SIP1A, AT3G20720, PAO1,
AT1G18410, AT5G17590, ADSS, AT2G21430, AT3G29034, ATPP2-B3, AT4G03975, AT5G38710, AT5G19190, AT2G16580, PUB19, AT1G63520, AT5G51420, HSP90.1, PE11, AT1G26970, RABA2b, AT5G41140, AT4G14740, AVA-P4, AT1G62075, AT4G17713, AT3G62570, AT4G19730, AT4G16935,
AT3G24200, AT2G29610, AT1G70120, AT4G35360, PAH1, AT1G51750, AT5G38930, CRD1, AT3G56280, AT5G38130, AT3G45460, ATBET12, AT2G29930, AT5G05910, GRL, PP2-A11, AT4G10330, AT3G50620, COL9, TRE1, scpl16, BAG1, LRE, AT4G16610, FBH1,
AT5G42050, AT1G77570, AT5G25422, AT5G32702, AT5G45850, AT3G51870, AT2G35680, AT1G49032, NAC045, AT1G53550, AT2G40450, AT5G42860, AT4G27570, COBL11, AT4G04316, AT4G28290, AT1G58040, AT4G08692, NAC097, ENODL4, AT1G72480, PMDH1, MC8, AT1G45688, AT5G26717,
AT4G31210, AT4G17810, ROP1, AT1G26450, ERF104, AT5G05282, AT4G08596, CYP89A7, AT3G12540, bZIP52, AT5G10504, AT3G25550, AT3G43580, AT5G40880, RR16, HIS4, TLP3, AT5G39540, AT1G68730, SK9, AT2G11235, AT2G17723, AT1G27070, AT5G41420, AT5G55830,
AT5G45020, AT1G54200, AT4G11610, AT4G25310, AT2G14095, AT3G13825, AT4G27190, VPS26A, AT2G19120, AT1G43600, CYP76C1, AT5G66790, AT3G23950, AT4G39880, AT4G37420, SWEET7, SQD2, AT5G66670, AT3G20870, DAW1, AT1G72140, AT1G32910, AT1G49570, AT1G19500, NRT2.2,
AT1G11520, AT1G49990, AT3G56180, AT2G25050, AT5G25420, AT4G01455, AT5G01881, AT5G65860, AT2G31850, GGT2, LPR2, PMT2, GSL04, AT4G21240, AT5G26090, AT2G15840, AT3G28985, ARI9, AT5G23250, BBX31, AT1G31550, AT4G08108, AT3G09330, AT4G01030, hemb2,
AT5G60805, SAMTL, REM22, AT3G60110, AT4G28330, AT3G29300, AT1G25400, AT1G61890, AT3G60710, BNQ2, AT1G74820, FHL, RWA4, MYB99, MYA1, AT4G17080, AT2G33205, NET2C, AT1G54010, STP4, RALF23, AT3G45450, AT3G17340, AT1G64625, HKL3,
AT4G35025, TT4, AT3G55650, AT5G18850, AT2G23321, RECQ4B, AT3G51670, AT1G78780, AT1G58225, CYP709B1, AT1G63100, AT4G29050, AT3G10180, EDA2, PDK1, AT3G09975, LEA14, AT3G15240, AT5G56960, AT5G31637, AT5G27500, AT2G20500, AT5G27310, AT2G23830, AT1G13840,
AT1G63540, CIPK4, AT3G61500, AT2G10617, RUP1, LCR66, BRXL1, AT5G02940, CYP98A9, AT1G12320, AT4G38940, AT4G14149, AT3G45210, AT4G15990, AT3G56360, AT3G51700, AT3G33058, WRKY71, AT1G25520, MEA, AT3G25545, AT5G54165, AT1G43810, AT4G30350, MUTE,
AT4G09100, AT3G10910, AT5G54045, AT1G20540, AT5G16350, AT4G11950, AT4G09647, AT4G25020, AT5G39470, IQD12, AT5G51630, STM, AT3G28400, TPR16, HB21, AT2G40420, AT5G45200, PLC2, WAT1, RLP56, AT1G22750, AUF2, AT1G52190, AT4G21250, MIR171c,
ROPGEF13, POP4, 3BETAHSD/D1, AT1G11160, AT1G50470, AT2G28426, AT3G58230, NIA2, AT4G06557, SDG29, PIF7, AT3G06335, AT3G54780, GMI1, SYCO ARATH, NPGR1, PUB9, AT1G79130, AT2G03410, AT3G57930, HOL3, ABCF2, SEN1, AT5G63340, AT5G22430,
LUL2, AT3G43910, CPK19, HA7, AT1G80450, CRT1, AT1G77830, AT3G07120, HOL2, NYC1, AT1G61600, AT1G28180, AT1G20100, AT3G03790, MIR165b, AT1G11440, AT2G28790, AT5G64395, MC6, ABCC3, AT2G32760, FDM3, ATKRS-1, KAC2, AT3G43760,
AT5G06800, AT4G19150, GSR2, AT5G25475, OPT9, AT1G30660, AMSH3, GIS, AT5G11325, AT4G38860, AT1G67328, AT3G16800, AT3G45580, AT5G06220, AT3G28223, RNS1, RAP2.4, AT5G30490, AT3G47010, AT2G28720, AT2G25100, AT3G56880, AT2G21720, AT1G14210, UMAMIT13,
AGP24, SYP72, AT1G53635, AT3G42622, CHX2, AT3G21338, APG8A, ABCG8, ABCG9, SQE2, AT3G26805, MAPKKK5, AT4G19910, NSL1, GRF12, DGAT3, LUL4, JAC1, AT1G59865, AT2G15250, AT1G61640, AT5G57625, AATP1, IMPA-5, TIP2,
AT2G23400, AT5G08270, AT4G34555, HA6, ATBETAFRUCT4, AT4G22066, AT1G68735, AT1G70400, AT3G32930, AT5G46500, AT5G67090, AT5G01320, AT5G25530, AT1G34575, AT2G43120, SYP131, AT3G58600, AT3G22104, CLE41, AT1G57600, OFP14, AT2G31040, IDD4, AT3G02610, PLP4,
AT2G13080, AT3G56277, AT5G51530, PEX14, AT2G07240, AT4G34450, AT1G33090, AT5G05657, AT1G06090, AT3G27870, AT3G29153, AT1G66710, CYP705A16, MYB28, BRL3, AT5G24870, AT5G65840, AT5G03090, HB51, PDLP4, AT3G44170, AT5G44820, NAC050, AT3G33193, AT4G20820,
AT3G20850, AT2G01800, AT5G62730, LHCB3, AT1G78010, AT1G44830, AT1G24230, AT4G05583, AT3G55890, HAB1, HB27, TCP12, AT5G35073, AT3G42115, AT1G22470, SIP1, XTH11, GPX2, AT5G14790, AER, PP2-A15, AT4G37705, AT1G21790, AT3G45790, AT4G29905,
AT4G31460, PIFI, FATB, AT5G46900, EBS, NAC032, AT4G05918, AT2G17670, AT5G46420, EDA18, AT1G68110, NAGS2, AT5G39000, AT5G65305, AT4G07452, NET4B, AT4G05260, RHC1A, AT4G10480, UGD2, sks5, UBP5, AT2G21210, AT5G43560, AT1G06890
